Organism: Homo sapiens
Source: DSigDB
Evidence: PubChem bioassay activity

Targets (6):
- GNAI1 (G protein subunit alpha i1)
- NFE2L2 (NFE2 like bZIP transcription factor 2): Potency 2.7306 uM; Ratio Potency (uM) 7.99696 uM
- VDR (vitamin D receptor): Potency 44.6684 uM
- RGS12 (regulator of G protein signaling 12)
- PPME1 (protein phosphatase methylesterase 1)
- AHR (aryl hydrocarbon receptor): AhR Potency (uM) 4.16478 uM; Potency 7.6959 uM

Compound: Quinizarin
